Gene set: mantle zone of PHyB-V
Species: Mus musculus
Database: Enrichr library Allen Brain Atlas
Set type: genes expressed above or below the brain average in a brain structure
Resource: http://www.brain-map.org/

Up-regulated or higher (301):
1700024G13Rik, A1bg, Adamts12, Adamts2, Adamts1, Adcyap1, Agxt2, Ahsg, Aida, Alkbh4, Alpi, Amigo3, Ankmy2, Anks6, Arg1, Arhgap22, Arhgap36, Arhgap6, Arl10, Art4, Asb4, Asl, Aspn, Atad5, Atp13a5,
Baiap2l1, Baiap3, Bpifa2, Brca1, Brd3, Bsx, Btn1a1, C17ORF80, C1ORF106, C1ql4, C1qtnf3, C2, C22ORF23, C2ORF68, C6ORF211, Calcr, Calcrl, Cartpt, Cbln4, Ccdc122, Ccdc180, Ccdc78, Ccdc7a, Ccdc82, Ccn4,
Cd163, Cd320, Cd44, Cd8b1, Cd99l2, Cdc14a, Cdk20, Chsy1, Clec1b, Cln3, Cnga4, Cnr2, Col6a6, Crabp2, Csn2, Ctxn2, Cul4b, Cwc15, Cxcl10, CYP2J2, D2hgdh, Dcaf7, Dcbld1, Dcxr, Ddx39a,
Ddx39b, DEFB116, Dera, Dhrs7c, Dlec1, Dlk1, Dnajc16, Donson, Dph2, Dusp19, Eaf2, Ece2, Egfl7, Eml6, Erp29, Exoc6, F13b, F2rl2, Fah, Fam161a, Fam76b, Fbln1, Fbxo10, Fezf1, Fgf3,
Fgfr3, Fhl1, Foxb1, Foxj1, Frmpd2, Fxyd6, Fzd5, Gabrp, Gabrq, Gal, Galnt13, Galr1, Gast, Gbp6, Get1, Ggps1, Ghrhr, Gna15, Gnai2, Golga5, Gpc3, Gpc4, Gpld1, Gpr171, Gpr45,
Gpr83, Gpx3, Gsta3, Gsx1, Gtf3c2, Guf1, Gzmk, H2ac15, Hcrt, Hdc, Hfm1, Hspa13, Htr6, Hus1b, Igf2, Il10ra, Il17f, Il4, Ints8, Ints9, Itgb6, Itih3, Itm2a, Kcne5, Kcnq1,
KIAA0355, Kif17, KIF4A, Kif6, Klkb1, Kmt5c, Krtcap2, Lair1, Lamp3, Lfng, Lgals2, Lhx9, Lmo1, Loxl3, Lrg1, Lrrc36, Lrrc42, Ly96, Magel2, Maob, Marcksl1, Marveld3, Masp2, Mc1r, Mesd,
Mme, Mrgpre, Pip, Msrb2, Mtfr1, Mthfd2l, Muc13, Mycbpap, Ncam1, Nck1, Nek2, Nxph4, Odad4, Or52d1, Or5ar1, Ormdl3, Otp, P2rx3, Pafah2, Pawr, Pcbd1, Pcsk1, Pdcl2, Pdia2, Peg10,
Ggt1, Pik3c2a, Pik3r4, Pirb, Pitx2, Pkp3, Plagl1, Plb1, Plxnc1, Pmch, Podxl2, Pole2, Pou5f2, Prex1, Prmt2, Prmt6, Prss33, Prss58, Rab5c, Rac2, Rassf9, Rbl1, Rbmx2, Rcn1, Rfx7,
Rhebl1, Rhod, Rimklb, Rnase10, Rnase4, Rnf115, Rnf41, Rpa3, Rpia, Rpn2, Scg2, Sdc2, Sdsl, Sell, Sema4a, Senp1, Serping1, Shd, Shisa4, Shq1, Slc12a4, Slc16a10, Slc18a2, Slc26a1, Slc26a5,
Slc35e4, Slc3a1, Slc47a1, Slc6a11, Snx20, Sox2, Sp1, Spag16, Strc, Syce1, Teddm1a, Tent5a, Tes, Tex101, Tfap4, Tgfbr1, Timp1, Tm4sf20, Tmed4, Tmem145, Tmem168, Tmem176b, Tmx1, Tnfaip3, Tnfrsf17,
Tnrc6a, Trappc5, Trim47, Trim56, Ttll8, Ufsp1, UGT1A4, Unc119, Upp2, Use1, Vat1l, Vim, Vtn, Vwa1, Vwa3a, Wdr55, Wdr6, Wif1, Ydjc, Zbtb11, Zbtb20, Zc3h8, Zdbf2, Zfp57, Zmym3,
Zp3

Down-regulated or lower (300):
Ddx49, Il1rapl2, Abcg1, Cavin4, Tmem220, Cep43, Pkn3, Tdp2, Arl4d, Adra1a, Agrp, C9ORF89, Ufm1, Ptpru, Khdc4, Rspo3, Vps25, Tmod1, Ube4b, Rnf103, Ccdc134, Msh3, Fktn, Kcna3, Slc35f4,
Pik3ca, Lmtk2, Cd53, Rp2, Lmnb2, Mtrf1l, Dhx37, Cpeb3, Ms4a13, Cdk5, B4galnt3, Tysnd1, Pgp, Myo15a, Exoc8, Snap23, Slc9a4, Zfyve9, Cltb, Helz, Brsk2, Or13j1, Tent4b, Zfp277, Oxsr1,
Spo11, Antxrl, Krt35, Cpeb1, Kctd17, Mrps27, Pdp2, Bltp3b, Kcnab1, Myo5c, B3galt1, Glcci1, F11, Mrps9, Dcps, Ttc19, Hsd17b1, Ogdhl, Jmjd1c, Orai2, Cog6, Nudt19, Trim23, Fbrsl1, Fancm,
Ankib1, Ikbkg, Meis2, Mypop, Col5a3, Lrrfip1, Cd207, Ica1, C14ORF80, Dda1, Map2k7, Dtwd1, Cc2d1b, Atg4c, Rps6ka3, Pdcd10, Scn8a, C1ORF233, Eml1, Zfp37, Slc25a5, ZNF729, Ppdpf, Acyp1, Upk2,
Tmed5, Hapln1, Snrpd3, Chlsn, Nanos3, Dcaf8, Atp5mg, Arhgef37, Gprin3, Pabpc5, Katnal2, C14ORF2, Ro60, Polr2g, Rab33b, Yipf1, Abo, Terf2, Mid1, Pcdhb6, Impa1, ATP5J2-PTCD1, BOD1L1, Fhip2b, Rcor1,
Coxfa4l2, Ap1m1, Scin, Ccr1, Vgll3, Krt75, Hdx, Arhgef11, Trim8, Gpr151, Pdzd7, Tab1, Nsd2, Egr2, Pdcd2l, Gspt1, Polr2j, Dld, Zfp553, Hcfc1r1, Zfp608, Cerk, Pcnx2, Nploc4, Otog,
Sgf29, Septin2, Far2, Klb, Tymp, Cdc42bpb, Pus7l, Tubd1, Cds1, Tk2, Scube3, Prkdc, Ranbp3, Slitrk4, Brf2, Nanos2, Wscd2, Kif5c, C7ORF26, Polr2e, Rin3, Gba2, Pnliprp1, Lzts2, Trim37,
Taf5l, Ruvbl2, Rasef, Exoc4, Khnyn, Acbd5, Stard3, Pgs1, Pdhx, Ptcd3, C10ORF88, Cel, Ankrd9, Vma12, Xdh, Tbc1d9, Lbr, Pacsin3, Sema3g, Tlcd3a, Vcpip1, Smc6, Tada1, Mre11a, Sctr,
Fhdc1, Zcchc4, Eif1ax, Zdhhc3, Cyth1, Cdan1, Rab10, Naa30, Pcdhac2, Vax2, Slc6a8, Soat1, Htatsf1, Bag5, Ehd2, Ubl4a, Pip4p2, Tln2, Snn, Tprg1, C1ORF64, Txndc8, Coil, Rabep1, Manba,
Nudt7, Slc9d1, Pde6c, Gpr135, Tmem216, Taf11, P3h2, Riiad1, Nudt6, Tmem61, Kcnj12, Slc35d2, KIAA1549L, Lsg1, Cep295, Agtpbp1, ZNF23, Txlng, KIAA0391, Paip1, Zfp474, Ube2u, Ulbp1, Vps33b, Chmp2b,
Isg20l2, Ptgfrn, Klf12, Ola1, Smchd1, Prkag1, Rhot1, Ppp1ca, Ttc21b, Lin52, Mob4, Esf1, Cstf1, Umodl1, Megf11, Hpgds, Rbp2, Slc25a42, Ctr9, Fcamr, Mtdh, Rnf157, Med16, Crb2, Tesc,
Rnf220, Usp32, Adra1d, Tesk1, Gpbp1l1, C2ORF72, Xaf1, Pik3cb, Wdr7, Ciapin1, Kctd3, Tpp2, Lsm14b, Lrig2, Cd8a, Rnf4, Gmppb, Mylpf, Adgrl1, Wdr82, Neb, OR11L1, Gtf2h5, Nek1, Zbtb45
